# SHSY5Y

Organism: Homo sapiens
Source: Harmonizome dataset CCLE Cell Line Gene Expression Profiles
Set type: cell line
Association: gene-cell line associations by differential expression of gene across cell lines
Measurement: gene expression by microarray

High expression (777):
C7, TSPEAR-AS2, GPC2, PAXBP1-AS1, LOC401176, PLCXD3, SIX3, TFAP2B, DBH, LOC286059, ZNF25, NACAD, CACNG4, ATAT1, HAND2, ZKSCAN7, ZFP14, MEIS2, WDR86, ZNF382, HNRNPLL, IL7, RGS5, LOC100128288, UBE2D4,
ADAMTS9, BEND4, CACNA2D2, RGS4, BEGAIN, STMN2, OPRM1, MARCHF11, GRM7, ISLR2, GUCA1A, THAP2, NAT16, SOX11, VPS37D, ZNF853, POPDC2, BOD1L1, ZNF512, ELAVL4, IL17RD, TIPRL, TTC8, CCDC136, UNC79,
TNKS, ZNF280D, CEP44, DCX, DMTF1, EXOC4, ZNF334, RIMBP2, RTN1, ZSCAN21, RBMS3, RNF150, KRABD2, RFPL1S, GNG8, HTR1E, LOC100505727, PROX1-AS1, TMOD1, IGLON5, LOC728819, MYT1L, IFTAP, RADIL, STOX2,
ZFP90, ADAMTS9-AS2, ADAM21, CRACD, LUC7L3, HEATR5B, APC2, XIST, C11orf96, ZFR2, NRCAM, SNAP91, LOC100294362, KIF21A, UNC5A, PSD2, CELF6, PHF21B, SBF2, HSD11B1L, SLC26A10P, STARD9, HPCAL4, GATA2, CACNG2,
ZNF529, TAF1A, ZNF235, FBXO11, EIF3L, PPEF1, MRAP2, ZNF436-AS1, CELF5, MEX3A, GLCCI1, CORO6, COLEC11, TMEM100, ZKSCAN1, UNC5B, OBSCN, DYNC2I1, EBF4, SPICE1, MORN4, FKBP1B, CELSR3, TWIST1, DHPS,
ATRX, CDKL3, ADCYAP1R1, ARK2C, RET, ESRRG, TBX22, SEC61A2, ANKRD13B, MYO16, ING4, DAND5, PREPL, KHDC4, ICA1, DNAJC27, ZNF513, CLASP2, ISOC1, CRMP1, PARP6, PNISR, CPXM1, KDM5B, RIPPLY2,
MBTD1, ST7-AS1, ATAD1, COX4I2, GREB1, SLC6A2, HDAC9, TRO, CASD1, PRKCA, RNF112, RBM6, LRP2BP, ZNF423, UCN, MKRN1, FAM149B1, JPH4, PJA1, ARL8A, KLHDC1, LDAH, GFOD3P, CHRM3, LRRC49,
GNG4, ZNF558, LOC100507468, SLC4A5, ZNF12, EML5, ZNF226, CASTOR3P, AMT, ZC3H6, ISL1, CRIPAK, DCAF7, HAND2-AS1, ZNF555, CCSER1, OGDHL, PHOX2B, UNC5C, LSAMP, AGBL5, PHOX2A, LOC100506354, ACVR2B, CEP95,
YPEL1, COX8C, FSD1, LOC100505938, STMN4, PLCD4, ZNF397, UBN2, LUC7L, TOMM20, CCDC184, RFX3, GDAP1L1, PACC1, AP3B2, ADGRB2, WDR35, WDR17, FBLL1, PCAT6, SLC8A3, TVP23A, PHYHIPL, ZSCAN29, NR2C2,
DNAH14, TMEM130, DYNC2LI1, PNMA2, CCDC112, DHX40, CCNYL2, CEP290, PCDHAC2, AMH, UVSSA, RTL5, LRRC39, C3orf18, GRIP2, MAGI3, RNF20, MAML3, FNDC11, MATCAP1, CNTFR, GRK3, PLPPR5, NKAIN1, TSPAN18,
ZNF709, TMEM169, MAGI1, ATP1A3, ZNF277, UNC80, TUBB2B, ZNF536, GATAD1, DIS3L2, CPSF3, JPH3, ADNP2, TMEM170B, LOC389906, POLG2, ZNF227, GABPB1-IT1, SGSM1, RIMS4, LHFPL4, GEMIN8, RPAIN, BIRC6, DCHS1,
BSN, ZNF333, LOC283731, NBEA, AMZ2P1, GATA3, GFRA3, FAM221A, CDC42, LAMB2P1, CROCCP2, SDHAF4, ZBED8L, STK36, PLD5, MYL6B, XKR6, RPH3A, ZNF23, PDE4C, PEX1, MTMR4, RASL11B, GBA2, NRSN1,
NMNAT2, CBLN4, RD3, TTC9B, LRRTM2, ARHGAP36, TCEAL7, PCDHB4, ARMCX4, ZSCAN9, ALK, SNX32, NDUFAF7, ARAP3, SLC8A2, NCAN, ASIC3, RAB2B, PLEKHA6, FIMP1, HMBOX1, ARL6, CCDC90B, KIF3A, PACRG,
DHX57, DGKI, ZNF573, ZNF875, RARS2, NRXN2, SHD, ZNF704, TRIM46, CLIP3, MTR, HAND1, SORCS1, ZNF669, MAP6, PTPN5, CACNA1G, KCNC1, ZNF233, FAM163A, SWT1, GAREM2, ZNF197, PPIEL, SNHG10,
TENM4, ANKRD33, CCNB1IP1, C2orf68, MAB21L1, TTC14, BPTF, ZBTB8B, MYEF2, TRIM36, SENP7, SLC25A36, SNAP25, RIC3, ELP2, ZNF420, SRSF12, DACT3, ZDHHC17, METTL14, ZNF599, ZBTB34, LOC642852, EAF1, SCN3B,
NSG2, LMO1, ATP2B3, CEBPZ, LAMTOR3, SLC22A17, FRS3, DOCK4, MIOS, PPFIA4, SEC11A, MAST1, HEATR6, MSRB2, RPRD1A, PNMA8A, DNAJC18, MKLN1, COA1, HNRNPU, NR1D2, MRPS21, RSAD1, KIAA1549, INSM2,
GPRASP1, DCLK2, RAB3C, GAB2, CTNNA2, WBP2NL, CLEC4F, RAPGEF4, HOXC4, OTOR, TCF4, PLPPR4, DZIP3, IGSF9B, PCBP3, CACHD1, CCDC181, FAM222A, ADCY1, GPR137C, ZCCHC12, ELAVL3, PRRT2, MMD, KRIT1,
FAM120B, C6, LMBR1, COPG2, ZNF160, GGTA1P, NNAT, PAK3, FEV, ZBTB5, LOC100507557, KMT2C, CHGA, TTBK1, RND2, CRMA, ULK2, EXTL2, MAGI2, NPRL2, CRYZL1, FAM228A, C1orf52, DPYSL5, NIPSNAP1,
HACE1, NKIRAS1, ZNF280C, KCNH8, NAT9, WSB1, CCNI, MCM3AP-AS1, DPYSL4, ZNF138, ANKDD1A, NPY, ZNF780A, RBM20, SETDB1, DPP6, GCH1, KLHL13, RIT2, CEP131, ELAPOR2, ZNF836, PROX1, ZNF182, TET1,
GPR173, TSIX, SRRM4, RIIAD1, SEZ6L2, SLC25A6, CAMSAP1, ATP6V1G2, CNTN4, ZCCHC18, LOC286367, IRS2, DLK1, GNAO1, ZNF222, TM6SF2, FAM13C, EXOC1, GDAP1, APBB1, KIF3C, PAK5, SNRNP200, ATCAY, FAM131A,
POLR1HASP, PHF21A, SNAPC3, ZNF337, ZMYM2, SOX12, RBBP4, ABAT, TIGD1, INTU, POLI, NALF1, SYNJ2BP, PCGF2, NUDT10, MCRIP1, MRNIP, IFT81, THSD7A, XPR1, ZC4H2, ASTN1, SLC35B4, EFR3B, TAF1,
ZNF792, ZNF554, ADPRM, PURG, ZNF84, DNHD1, BLZF1, ZNF749, SVOP, PPM1E, HCN3, TCERG1, RBFOX2, TRIM24, CIRBP, NFIB, APBA2, GCK, SERP2, YPEL4, TMEM151B, ZNF568, ZNF662, HOXD8, PMPCB,
ENPP6, CATSPERG, CCDC40, BRWD1, RUNDC3B, WRAP73, SYT11, PHF14, ZC2HC1A, VGF, KIDINS220, ACTR3B, CEP162, PTPRN, SLC10A4, IL11RA, PCDHB6, WASF3, CHRNA3, ACTL6B, SUN1, ABCB1, TM2D3, METTL3, LOC100131564,
FAXC, VIP, RAB3A, SUGT1P3, SPAG9, RUNDC3A, CCNT2, LOC100507599, SLIT3, WASF1, ST8SIA3, LOC100506274, ARIH2OS, RALGDS, ATP1B2, ADGRB3, DTNB, LOC100130700, RBP1, NAALAD2, ETAA1, SAMTOR, LOC100507316, DICER1-AS1, GALNT13,
TMEM74B, NDUFB4, COA5, SPEN-AS1, PGAP1, KYAT1, CELF3, MEGF8, MPDZ, CCDC25, DPP10, SLC18A1, VANGL2, LOC100506548, AUTS2, LOC100272217, LRRC4B, LCORL, ACHE, TCEAL2, NUDT12, SLC9B1, DUSP8, AGPAT5, SLC6A15,
FBXL14, TTBK2, CFAP69, ZNF445, TLX2, CNTNAP5, GAL3ST3, PARG, CUX2, CBFA2T2, FUT9, ZNF485, MELTF-AS1, PTPRS, ZDBF2, KLHDC8B, IREB2, ZNF684, GGA1, SBK1, ZNF225, ZNF678, ENAH, HFM1, FLJ41757,
AGTPBP1, GARNL3, R3HDM2, SETD5, SLC29A4, SHOX2, SULT1C4, NSG1, ZNF320, HSPA12A, YPEL2, INTS2, CSRNP3, FGF14, GRIA2, GNG3, CAMKV, CPT1C, ZNF26, PDZD4, ADAMTS9-AS1, C6orf118, MRPL10, PIWIL1, ZKSCAN5,
NAPB, TMEM94, ZNF133, JAKMIP1, ZNF292, PAAF1, SAMD14, HAPLN4, L3MBTL1, MOAP1, RLN1, SLC18A3, NINL, ANKRA2, ECRG4, MOGAT1, CELF4, SSUH2, H3-3B, NEFM, CBLL1, NKTR, WDR19, GLT1D1, SLC30A9,
UBXN1, SHF, LOC100130502, USP42, ZEB1-AS1, RPLP2, CIAO1, SNRPE, ZNF283, ZNF223, ZNF37BP, KIF26A, CRTAC1, TDRKH, GABRB3, C1QTNF4, NSUN5P1, ZNF570, GAL3ST4, PLXNA4, GRAMD1A, STXBP1, BSDC1, DDX59, FOXO4,
LGI1, UPB1, RSF1, ADD2, BSN-DT, RFNG, GAP43, FAM167A, ZDHHC22, LINGO2, NTAQ1, KIF17, KMT2E, ANO5, TSPYL4, GRIA3, PPM1B, DOK6, ZYG11B, ZSWIM7, FNBP1L, FRRS1L, HHAT, SGIP1, ABHD18,
CILP2, LYSMD1, CDK19, DALRD3, KCNN1, AKT3, CFAP91, CCDC82, ERC2, LOC100507283, SCAI, MIR4453HG, SLC30A10, HSF2, SLC26A11, ZFHX3, CALY, GRM8, TDRD3, PALM, CEP68, ST8SIA2, TTC28, METTL9, ADAMTS13,
ZNF48, ZNF785

Low expression (1083):
TMEM95, GAB4, LOC339666, GABRA4, EGFLAM-AS2, PI4K2B, L3MBTL2, GPX2, SERPINA9, NDUFA6, ADM2, SLC3A2, BEAN1, ROPN1L, LARGE2, HTR1B, NTSR1, VGLL2, OSTF1, ASB4, PKD1L2, CASP14, GJA5, TCL6, HTR3A,
SLC9A1, MCAT, TEX261, LY6D, LDHC, ANXA13, NPAS3, B4GALT1, NXPE4, AP5S1, VIT, ADAM30, ERAP1, TRIM56, TRAV6, NMRK1, STPG3, ROBO4, CEACAM4, VWA3B, HPYR1, ADRA2B, LOC100506860, MUSK, SCGB1C1,
LUZP2, HOXA2, KLHDC7A, KRT85, SELL, ZC3H12A, ARF6, TRAV30, GFRA4, SMAD5-AS1, DOK2, SLAMF1, MOB1A, CYP11B1, DNASE1L3, GALP, COL2A1, CALML6, KRT5, BTG4, RGR, MAT1A, INGX, UGP2, CITED2,
GJB3, MESD, SH3GLB1, SLC38A3, NPAS4, TMEM207, WDR64, VPS29, MLANA, IL17RA, CCL5, LOC100130111, HOXB9, ACTL7B, TEKTL1, CRP, RNPEPL1, GJB4, DERL3, ADAMTS18, SRPRB, DCST1, IL1RAP, CXCR6, MC2R,
TSGA10IP, CIMAP1A, COL7A1, BATF2, SELENOT, ZACN, GKN1, PP12613, PLSCR1, SLC10A3, SFTPB, HHLA1, DESI1, SPRYD4, MRPL13, POLR3H, GSDMC, EBF2, KRTAP4-6, LOC100499489, TMEM109, LILRB3, EDARADD, CEMIP2, CCNO,
SLC6A13, AIPL1, PPP6R1, SLC11A1, F2, CYP26B1, GPR21, TRIM78P, ZNF718, RPS19BP1, SIRPB1, DNAJC5B, GOLGA6L2, GPX5, CSRNP1, CNGB1, FCRL1, SLC7A11, AIF1, CDH16, GPR101, CR1L, HOXB13, MGC15705, COLEC10,
DNAJB12, LOC100506172, RNF148, FGD2, MAP3K6, CHRNA2, CCND3, NR2E1, TAS1R1, SLC26A7, CASP10, PATE1, ABO, OR2H2, FRMD8, SLIRP-OT1, KCNE5, CASP8, PAWR, CECR2, GRP, IL36RN, CPN1, ADIRF, GIMAP1,
COL10A1, PRDM11, LOC255654, NIPAL2, COL15A1, TRIM50, ZGLP1, CARNS1, ZNF280A, ENPP1, KCNE3, CREB3L1, CCDC88B, CHRNA4, LNPEP, DNTT, ASPG, RBX1, SAR1B, TCN2, WWC2-AS2, CD52, MAP2K3, PKP1, CPLANE2,
FAM124B, HLA-G, TCIRG1, SUN2, NUTM1, LCN8, TALDO1, KCNH3, RUNX1, CDH7, CCL22, NANS, SFT2D2, LY86-AS1, VIPR1, VENTX, OR8B2, SLC2A9, ISM1, PTPRT, ZC3H7B, CD2AP, IFNA5, NYX, ALOX15B,
KRT36, SOX18, IL17RC, MIR1-1HG, OR1A1, GARIN1B, TSACC, CARINH, CFAP73, KRT82, TAP1, MYH14, OR2H1, SEC14L3, CD79A, IER3, DCSTAMP, KCNJ16, SLC4A9, POLR2L, INF2, ZFY, CIBAR1-DT, QRFPR, SYNPO2L,
GUCY1B2, DYSF, CEBPB, TYR, SLA2, POM121L12, SHROOM1, KRT16, LOC100652999, MYH9, GUCY2F, NFE2L2, POP4, TRMO, SCGB2B2, PSORS1C3, FGA, BPIFB2, FAM111A, TEX35, C17orf78, KLF17, TMX1, CHRAC1, PRMT2IP,
SLC30A8, MGC34800, PRELP, AQP9, SSR1, ZMPSTE24, IKBKE, LRP2, SPATA16, PNPLA2, MCMDC2, PRAMEF11, CCDC63, CLEC3A, BMP5, LOC100506358, SERPINB8, IL2RG, SEC16B, PSMA5, HOXA6, CALR, GCNT4, SYPL2, DIAPH1,
B9D2, MUC13, LINC02961, ABCF3, NCOA5, IL4I1, ARHGEF38, PRSS58, GSTA3, ADGRF5, HTR1D, CLIC1, ALDH3B2, VNN1, PDE1B, HPR, PADI1, MYBPH, OPN5, LINC00028, BCL3, ENPP7, TMED5, OR2B6, IL12RB1,
POLR2F, FMO1, IGKC, BCL6, MRPS18A, RNASE11, OXER1, PECAM1, ZDHHC5, PITPNM2, CCDC85A, GNAT3, KCNS1, FBXL19-AS1, TANGO2, MYH8, LINC01547, PLIN1, CD1D, NLRP3, IL18R1, M1AP, AVPR1B, CMYA5, RHOJ,
GRWD1, STAT6, GNLY, LOC253573, CLEC14A, PHKG2, CSF2RB, ANKMY1, KCNK16, CHRNA10, TRPM3, TLR6, GFER, GEMIN7, LAMA3, SPX, PRADC1, HOXC12, PLAAT5, CFAP57, TLDC2, MTO1, SPMIP3, HSD3B1, FAT2,
MRPL14, TAT, IL21, HPX, TOB2, ELOVL1, EPB41L2, MUC15, TMSB4Y, PLA2R1, MRPL16, DDX17, MEDAG, SCN10A, ADPRHL1, MRPL15, TTC36, MICA, KIRREL3-AS3, PRSS33, CD200R1, ASIP, RABGAP1L, FPR2, FLVCR2,
FURIN, RPUSD1, MRTFA, ZNF683, AFF1, C3orf49, TMEM63A, SLC39A2, COQ2, TIMP4, FAM217A, SCP2D1, TMEM267, CAMK2A, ABHD4, GZMK, MAGT1, ANXA2P1, DUSP14, RILP, CIB1, CEACAM19, FAM107A, LHX9, TGM4,
TXNDC11, LOC100507560, PHF5A, KLF2, AMZ1, SP7, AHSP, RPS6KB2, COL20A1, SFTPC, KLHL4, CFTR, NHERF4, SPI1, GCNA, TSKS, IL22RA2, PKDREJ, LPP, CCDC116, HEBP2, MZT2A, CYP3A43, IGSF5, HOXB3,
RIBC2, CXCR1, PLK5, PTPN7, ESAM, RHO, RREB1, TRPM6, TRIM26, KANK1, ARAF, ASB5, ANKRD60, PLEKHN1, MAP3K11, APOC3, ZNF524, CYP2S1, TK2, HROB, LRTM2, TNFSF11, CECR7, CDKL1, GPR55,
SERPINA1, CLN6, WFDC6, CEACAM3, TAAR5, NCR1, APOBEC3A, IL17C, PCDH19, BRMS1, CYB561A3, MUC5AC, MAS1, IGLV4-3, APOL3, OR3A1, SLC4A1, MYBPC3, KASH5, KRTAP10-11, CFAP95, RTL9, ABCC13, SUN5, LINC02875,
CABP4, FBXO40, CNGA1, SLC6A4, PTH2, NT5DC4, C6orf15, NDOR1, POMC, ZBP1, APOB, CHMP2B, COL4A5, RPP25L, TMBIM1, IQGAP1, KCNJ6, TMCO4, TTLL10, GCLM, ESPNL, IHH, FAM181A-AS1, IL4R, BCORP1,
DMBT1, LRRC1, MRO, TSGA13, SCGB1D2, RAB21, CENPM, ZDHHC16, PSMB3, TEKT1, JARID2-AS1, NLRP14, ABRACL, ICMT, GZMM, PLEK, ESPN, SYPL1, SLC13A3, KDM5D, MPHOSPH6, CFAP157, YBX3, PRICKLE3, CEACAM7,
GUCA1C, LOC648987, GABRA6, NEUROG3, KRT20, CACNA1H, PPCDC, CD55, NAT8, RXYLT1, CFAP251, FGFRL1, TRMT61A, OR2F2, ARL1, CCDC134, GRIK1-AS2, CD1C, PCDHGA11, LCN10, EGFR, BFSP1, TTTY5, REXO2, HAAO,
TUBA1C, TNNC2, RHBDL2, UTS2, PSORS1C1, TFF2, REG3G, EFCAB14, C10orf53, MYRFL, CTDSP1, WFIKKN2, CYLC1, CA1, MAPK1, CHODL, ALAS2, GFRA1, RAET1E, RNH1, POTEKP, GPR35, CXCL17, FADD, ADRB3,
ABCD1, WDR87, RMDN3, SERTAD1, TK1, PIK3R5, RNASE2CP, WFDC2, TRIM21, PCDH15, C16orf54, LINC00208, MAML2, NUDT16L2P, HCCAT5, LMAN1L, DEFB132, LRRFIP1, KLB, LY86, NANOS2, ADCY2, RHAG, RAB35, MDGA1,
TRAM1, CDX1, SSX3, FDX1, KRT6A, POLR1G, CLEC4GP1, NKPD1, RASL12, FMO3, DNAH3, HNF1B, CLRN1, DPP9, LOC100507351, IGLV3-25, ABTB2, CLPTM1, MAGEC3, ATG9A, HRH2, UPK1B, TLCD1, AANAT, IL27,
LYPD5, TACR1, SP100, CHIA, SLC4A4, MTRR, SERPINB4, ADAMTSL1, PKD1L1, ATF5, RAX, FXYD5, ZDHHC24, SLCO6A1, COL21A1, IFI35, MYL1, LILRA2, FBXO33, ZSWIM1, SYS1, MIPOL1, PIP, PPARGC1A, KCNE1,
RCAN2, AMBN, FOLH1, CD226, PACSIN2, LRRC18, MDN1, AFAP1-AS1, ABCB9, ECEL1, C22orf46P, LIPJ, FOSL2, ADM5, SPPL2A, SH2D2A, FABP7, IMPA2, ALDOB, TMPRSS13, GADD45B, DHRS9, PSMA8, PDZK1IP1, KRTAP3-1,
RAB8A, SLC12A3, KAZALD1, LRRC43, S100A13, UMPS, CBLL2, MAN1A2, LINC00520, CMPK1, MYDGF, HNF4A, COMMD8, TOX3, TTTY12, MS4A6E, CACNA2D4, COL13A1, ADAD2, INHBB, SUSD2, SIK1, ACO2, TRPC3, HRG,
LOC100507477, KRT33B, GJA8, XDH, KLK4, TNFSF15, WNT1, LOC253044, SEC14L5, P2RX2, NDUFS6, DNAJC3, SCGB2A2, DAOA, GSTM5, NPM1, SLC5A5, TXNDC2, PSMB9, PPP4R1L, CYP3A4, SPAG17, PIN1P1, IGKV4-1, CCDC70,
RNF135, HLA-DOB, GPR27, ADCY10, FOLR2, GSTA1, ATP6V0E1, H2AP, C1orf53, IFIH1, PITRM1, WTIP, AIRE, PRSS36, MYPN, HOTTIP, PIK3CD-AS1, NLRP12, TRANK1, MGC12916, CDSN, ELK1, IGHE, CATSPER1, SLC61A1,
WDR1, CD82, TAAR8, TMEM179B, DCHS2, CKM, SLC25A43, SLC7A5, CCDC127, DSCAM, JPH2, ABCB11, NTSR2, DCBLD1, GRB10, PGC, IL1B, IGF1, SLC1A5, IRAK3, ADRB1, JOSD1, LOC284395, KRT81, GJA3,
CLTB, LINC01555, FITM2, HYCC1, PRRX1, ABCC9, KRT35, ERMAP, MROH6, CD22, IL20, AK8, CPNE7, TIPE2, RPL10, SPATA22, PTPN22, OGFOD2, AQP6, NPM2, CEACAM1, FMO4, BOLA3, MC1R, NAT2,
ELL, PARP10, POF1B, TPK1, NECTIN2, GSDMD, SLC7A8, IL24, DNAJB6, SMOX, LINC00305, TRIM29, LOC284933, NBN, C22orf23, SPRR1A, MGAT2, MUC12, MIXL1, SLC52A3, SZRD1, G3BP1, SLC8B1, SUV39H1, KLK14,
CYBB, CEMIP, KEAP1, TAS2R9, RRP7A, GRID2, SYNDIG1L, DNAAF6, LOC100506047, CCL20, C5orf58, FUT6, SPATA8, LMF2, EFHD2, GPRC5D, LINC01599, ZDHHC12, GABRR2, CDK2AP2, OR12D2, GLP2R, ERLN, RELL1, NAGS,
TREML4, HIGD1B, SOFU1, FOXE1, CTSA, ACSS1, LMAN2, FRMPD1, SP5, DHX37, GLYAT, NHSL1, IFNL2, CCDC172, LOC100505841, MMP19, TRDN, OVOL1, MT1G, SLPI, DLX2, GCGR, SSNA1, MICB, LOC284379,
LOC100506175, TREM2, LOC285593, TACC1, IRF1, SOD3, CIRBP-AS1, PSMA3, LOC153684, CNGB3, SLAMF9, SETD1B, ADCYAP1, LOC283914, UTS2R, ARHGAP18, TCTA, NAGA, MBP, EIF1AY, MRPL22, SIT1, ORAI1, SNX5, LY6G6C,
INS, KRTAP2-1, C11orf86, SCO2, NFATC1, FDCSP, PYCR3, SERPIND1, NRAP, C20orf173, UBD, NKX2-8, LINC00410, HLA-DMB, IQCF3, PRSS8, IFNAR1, SLC18B1, KCNA1, PSKH2, OR12D3, IBSP, CDH6, LOC145837, MRPS12,
CLDN19, KHDRBS2, AZGP1P1, PEDS1, STAB1, CST7, BLOC1S3, CELSR1, LDLRAP1, TNFSF18, FNDC7, TRIM5, PAX8, POLE4, SNAP23, SDF2L1, HOTAIRM1, SERPINA2, GTF2H1, KRT19P2, ZNF295-AS1, OR5L2, TCF19, CRYGA, TENM1,
APOBEC1, NAGPA, APOA5, CASP4, PSMB2, CECR3, TSPAN32, CD33, KLF14, MAFK, CHCHD7, TAPBP, LCT, SIGLEC16, CA5BP1, CHRNB3, KCNA2, ARPC5L, SIGLEC17P, RP1, CIROZ, SPRR2G, ZC2HC1C, ZFP36L1, TRIM38,
LAIR1, ERGIC2, FIBIN, UBQLN3, GAS2L2, GPR137, DNTTIP1, APOA1, MICAL2, IL36R, PTAFR, SOCS3, GPR65, FCN1, RAD51B, FAM47B, SLC6A5, KMT5A, ASF1B, ZNF575, TFAP2C, BAALC-AS2, AMMECR1, GABBR2, HCN1,
SPRING1, PALM2AKAP2, DHH, FGF4, SMPDL3B, KNCN, NCF4, PRR30, HOXB7, MEFV, AGTR2, DLX3, NLRC5, CXCR2, IL23R, MTUS2, S100A3, HLA-DQB2, MYCT1, ABHD12B, ADGRD1, LOC338963, RANGAP1, SP110, FLJ25758,
DUSP21, LINC00242, FOXP3, FRMPD4, ATG5, CLDN17, OAS2, MRPS11, ZNFX1, SMIM12, OR52A1, FGFBP1, ERVFRD-1, MYH1, FSIP2, HOXA-AS2, MAL, B4GALT7, TIMD4, TESPA1, OR1I1, TMEM9B, PANX2, LINC00479, CALHM5,
LINC01558, SDS, KRT4, SLC24A3, CATSPERT, OR5J2, TMEM184B, LOC100507443
